microRNA set: Thermogenesis (part 2 of 2)
Species: Homo sapiens
Database: miEAA, KEGG mature

microRNAs, continued:
hsa-miR-548ah-3p, hsa-miR-4768-3p, hsa-miR-29a-3p, hsa-miR-548at-3p, hsa-miR-4484, hsa-miR-107, hsa-miR-4659a-5p, hsa-miR-6791-3p, hsa-miR-1292-3p, hsa-miR-4537, hsa-miR-592, hsa-miR-1301-5p, hsa-miR-4326, hsa-miR-452-5p, hsa-miR-222-3p, hsa-miR-4774-3p, hsa-miR-3173-5p, hsa-miR-759, hsa-miR-4540, hsa-miR-3914, hsa-miR-548ap-5p, hsa-miR-5001-5p, hsa-miR-5093, hsa-miR-493-5p, hsa-miR-4424,
hsa-let-7f-2-3p, hsa-miR-1237-3p, hsa-miR-496, hsa-miR-3173-3p, hsa-miR-4701-3p, hsa-miR-501-3p, hsa-miR-1908-3p, hsa-miR-767-3p, hsa-miR-376a-3p, hsa-miR-302f, hsa-miR-328-5p, hsa-miR-4677-5p, hsa-miR-376b-3p, hsa-miR-376a-2-5p, hsa-miR-1468-3p, hsa-miR-6730-3p, hsa-miR-191-5p, hsa-miR-203b-3p, hsa-miR-3663-5p, hsa-miR-6766-5p, hsa-miR-4735-3p, hsa-miR-6783-5p, hsa-miR-489-3p, hsa-miR-609, hsa-miR-510-3p,
hsa-miR-5196-3p, hsa-miR-4262, hsa-miR-4323, hsa-miR-548j-5p, hsa-miR-769-5p, hsa-miR-548p, hsa-miR-1226-3p, hsa-miR-15b-5p, hsa-miR-432-3p, hsa-miR-3689b-3p, hsa-miR-5685, hsa-miR-6505-5p, hsa-miR-425-3p, hsa-miR-4688, hsa-miR-4256, hsa-miR-130a-5p, hsa-miR-1255b-2-3p, hsa-miR-302b-5p, hsa-miR-6820-3p, hsa-miR-6879-3p, hsa-miR-642b-5p, hsa-miR-6780a-5p, hsa-miR-1202, hsa-miR-190a-3p, hsa-miR-4529-5p,
hsa-miR-4469, hsa-miR-1285-5p, hsa-miR-6738-5p, hsa-miR-4665-5p, hsa-miR-301b-5p, hsa-miR-4763-5p, hsa-miR-369-3p, hsa-miR-8066, hsa-miR-483-5p, hsa-miR-3183, hsa-miR-3149, hsa-miR-3159, hsa-miR-2392, hsa-miR-5582-5p, hsa-miR-6757-5p, hsa-miR-760, hsa-miR-5688, hsa-miR-124-5p, hsa-miR-182-5p, hsa-miR-1250-3p, hsa-miR-6744-3p, hsa-miR-449a, hsa-miR-26a-1-3p, hsa-miR-92a-1-5p, hsa-miR-6880-5p,
hsa-miR-4275, hsa-miR-6165, hsa-miR-4436b-5p, hsa-miR-5571-5p, hsa-miR-7-2-3p, hsa-miR-6730-5p, hsa-miR-380-5p, hsa-miR-548s, hsa-miR-3150b-3p, hsa-miR-4510, hsa-miR-6732-5p, hsa-miR-519c-3p, hsa-miR-4743-3p, hsa-miR-3188, hsa-miR-1246, hsa-miR-3679-3p, hsa-miR-4751, hsa-miR-6072, hsa-miR-675-3p, hsa-miR-6800-5p, hsa-miR-6791-5p, hsa-miR-769-3p, hsa-miR-548c-5p, hsa-miR-539-5p, hsa-miR-5001-3p,
hsa-miR-579-3p, hsa-miR-3616-3p, hsa-miR-3201, hsa-miR-185-5p, hsa-miR-520g-3p, hsa-miR-6772-5p, hsa-miR-330-5p, hsa-miR-3910, hsa-miR-5687, hsa-miR-3192-5p, hsa-miR-3613-3p, hsa-miR-6764-5p, hsa-miR-1972, hsa-miR-3943, hsa-miR-4433a-3p, hsa-miR-3130-3p, hsa-miR-3122, hsa-miR-365a-3p, hsa-miR-302a-3p, hsa-miR-644a, hsa-miR-3682-5p, hsa-miR-626, hsa-miR-127-5p, hsa-miR-299-3p, hsa-miR-3646,
hsa-miR-628-5p, hsa-miR-4316, hsa-miR-6853-3p, hsa-miR-4518, hsa-miR-200c-3p, hsa-miR-6130, hsa-miR-6867-3p, hsa-miR-7154-5p, hsa-miR-4781-3p, hsa-miR-1185-2-3p, hsa-miR-372-5p, hsa-miR-93-3p, hsa-miR-5681a, hsa-miR-1227-3p, hsa-miR-4448, hsa-miR-548b-3p, hsa-miR-4776-3p, hsa-miR-6848-5p, hsa-miR-6893-3p, hsa-miR-548ah-5p, hsa-miR-7515, hsa-miR-6756-3p, hsa-miR-1182, hsa-miR-4748, hsa-miR-7705,
hsa-miR-8061, hsa-miR-548av-5p, hsa-miR-548t-5p, hsa-miR-548u, hsa-miR-520h, hsa-miR-873-5p, hsa-miR-132-3p, hsa-miR-4451, hsa-miR-4701-5p, hsa-miR-590-5p, hsa-miR-6127, hsa-miR-5701, hsa-miR-888-3p, hsa-miR-466, hsa-miR-548a-5p, hsa-miR-605-3p, hsa-miR-3680-3p, hsa-miR-1266-5p, hsa-miR-889-5p, hsa-miR-2053, hsa-miR-1295b-3p, hsa-let-7f-5p, hsa-miR-4673, hsa-miR-504-3p, hsa-miR-128-1-5p,
hsa-miR-5585-3p, hsa-miR-335-3p, hsa-miR-525-3p, hsa-miR-6780b-5p, hsa-miR-7853-5p, hsa-miR-524-5p, hsa-miR-4747-5p, hsa-miR-6869-3p, hsa-miR-4274, hsa-miR-875-5p, hsa-miR-4772-3p, hsa-miR-6851-5p, hsa-miR-31-5p, hsa-miR-431-5p, hsa-miR-7856-5p, hsa-miR-597-5p, hsa-miR-33b-5p, hsa-miR-548am-3p, hsa-miR-6889-5p, hsa-miR-302b-3p, hsa-miR-5195-3p, hsa-miR-6840-3p, hsa-miR-520a-5p, hsa-miR-5582-3p, hsa-miR-6749-3p,
hsa-miR-8085, hsa-miR-4705, hsa-miR-6134, hsa-miR-518e-5p, hsa-miR-542-3p, hsa-miR-1267, hsa-miR-4441, hsa-miR-154-3p, hsa-miR-3666, hsa-let-7c-3p, hsa-miR-186-3p, hsa-miR-4531, hsa-miR-3198, hsa-miR-208b-5p, hsa-miR-6811-5p, hsa-miR-3165, hsa-miR-1199-3p, hsa-miR-6884-5p, hsa-miR-3180, hsa-miR-3135b, hsa-miR-3117-5p, hsa-miR-5010-5p, hsa-miR-515-3p, hsa-miR-6512-3p, hsa-miR-3155b,
hsa-miR-135b-5p, hsa-miR-133a-3p, hsa-miR-135a-5p, hsa-miR-17-3p, hsa-miR-3662, hsa-miR-148b-5p, hsa-miR-5004-5p, hsa-miR-642a-5p, hsa-miR-23c, hsa-miR-6071, hsa-miR-3609, hsa-miR-1270, hsa-miR-20b-5p, hsa-miR-4676-5p, hsa-miR-1289, hsa-miR-559, hsa-miR-3177-5p, hsa-miR-3140-5p, hsa-miR-4509, hsa-miR-6849-3p, hsa-miR-548am-5p, hsa-miR-4449, hsa-miR-494-3p, hsa-miR-513b-5p, hsa-miR-665,
hsa-miR-4435, hsa-miR-2467-5p, hsa-miR-1304-3p, hsa-miR-548ag, hsa-miR-650, hsa-miR-758-3p, hsa-miR-1260a, hsa-miR-16-2-3p, hsa-miR-7109-5p, hsa-miR-29b-3p, hsa-miR-6780a-3p, hsa-miR-370-3p, hsa-miR-589-5p, hsa-miR-6890-5p, hsa-miR-128-2-5p, hsa-miR-8081, hsa-miR-552-3p, hsa-miR-30c-2-3p, hsa-miR-99b-5p, hsa-miR-1179, hsa-miR-1910-3p, hsa-miR-6077, hsa-miR-152-5p, hsa-miR-3619-5p, hsa-miR-1343-5p,
hsa-miR-628-3p, hsa-miR-577, hsa-miR-6848-3p, hsa-miR-99b-3p, hsa-miR-4329, hsa-miR-1307-3p, hsa-miR-6873-5p, hsa-miR-937-5p, hsa-miR-571, hsa-miR-875-3p, hsa-miR-4307, hsa-miR-6865-5p, hsa-miR-4286, hsa-miR-196a-3p, hsa-miR-7113-5p, hsa-miR-1296-5p, hsa-miR-2114-5p, hsa-miR-6760-5p, hsa-miR-6742-5p, hsa-miR-744-3p, hsa-miR-6754-5p, hsa-miR-7113-3p, hsa-miR-3529-5p, hsa-miR-3918, hsa-miR-6753-3p,
hsa-miR-323b-3p, hsa-miR-10a-5p, hsa-miR-7152-5p, hsa-miR-212-3p, hsa-miR-1225-3p, hsa-miR-6843-3p, hsa-miR-6816-5p, hsa-miR-7107-3p, hsa-miR-4686, hsa-miR-6775-3p, hsa-miR-148a-3p, hsa-miR-3678-3p, hsa-miR-4717-3p, hsa-miR-4697-5p, hsa-miR-3924, hsa-miR-6795-3p, hsa-miR-5590-3p, hsa-miR-6868-5p, hsa-miR-548ay-5p, hsa-miR-374c-3p, hsa-miR-484, hsa-miR-4476, hsa-miR-4695-3p, hsa-miR-3187-5p, hsa-miR-302d-3p,
hsa-miR-6747-5p, hsa-miR-23a-3p, hsa-miR-3620-5p, hsa-miR-1231, hsa-miR-2682-3p, hsa-miR-4485-5p, hsa-miR-135b-3p, hsa-miR-203a-5p, hsa-miR-3606-5p, hsa-miR-4488, hsa-miR-1224-5p, hsa-miR-3934-3p, hsa-miR-296-5p, hsa-miR-548ab, hsa-miR-1299, hsa-miR-4682, hsa-miR-4471, hsa-miR-4999-3p, hsa-miR-548t-3p, hsa-miR-3690, hsa-miR-4724-3p, hsa-miR-6131, hsa-miR-500b-5p, hsa-miR-539-3p, hsa-miR-4654,
hsa-miR-6722-3p, hsa-miR-876-3p, hsa-miR-326, hsa-miR-4492, hsa-miR-4536-5p, hsa-miR-3160-5p, hsa-miR-4480, hsa-miR-1243, hsa-miR-4752, hsa-miR-6089, hsa-miR-138-2-3p, hsa-miR-30b-5p, hsa-miR-6812-5p, hsa-miR-495-3p, hsa-miR-6516-5p, hsa-miR-8070, hsa-miR-570-5p, hsa-miR-6823-5p, hsa-miR-28-3p, hsa-miR-3650, hsa-miR-583, hsa-miR-4790-3p, hsa-miR-519d-5p, hsa-miR-6834-5p, hsa-miR-6788-5p,
hsa-miR-3691-5p, hsa-miR-4438, hsa-miR-3182, hsa-miR-6892-3p, hsa-miR-7154-3p, hsa-miR-8062, hsa-miR-3654, hsa-miR-6733-5p, hsa-miR-16-5p, hsa-miR-4712-3p, hsa-miR-146a-5p, hsa-miR-4669, hsa-miR-155-5p, hsa-miR-3681-3p, hsa-miR-193b-3p, hsa-miR-4423-5p, hsa-miR-126-5p, hsa-miR-504-5p, hsa-miR-6729-3p, hsa-miR-602, hsa-miR-4310, hsa-miR-6508-5p, hsa-miR-4725-3p, hsa-miR-6755-5p, hsa-miR-6830-5p,
hsa-miR-4652-3p, hsa-miR-6088, hsa-miR-1324, hsa-miR-574-5p, hsa-miR-136-5p, hsa-miR-5192, hsa-miR-98-5p, hsa-miR-6889-3p, hsa-miR-4719, hsa-miR-4709-3p, hsa-miR-3143, hsa-miR-6887-5p, hsa-miR-154-5p, hsa-miR-6728-3p, hsa-miR-6773-3p, hsa-miR-618, hsa-miR-3622b-5p, hsa-miR-519e-5p, hsa-miR-4768-5p, hsa-miR-4689, hsa-miR-221-5p, hsa-miR-4685-5p, hsa-miR-302c-3p, hsa-miR-5691, hsa-miR-6836-3p,
hsa-miR-31-3p, hsa-miR-4708-3p, hsa-miR-7111-3p, hsa-miR-454-3p, hsa-miR-4428, hsa-miR-7159-3p, hsa-miR-4769-3p, hsa-miR-4324, hsa-miR-663a, hsa-miR-6818-5p, hsa-miR-141-3p, hsa-miR-545-3p, hsa-miR-548aq-3p, hsa-miR-518f-3p, hsa-miR-1284, hsa-miR-6501-3p, hsa-miR-6890-3p, hsa-miR-205-5p, hsa-miR-33a-3p, hsa-miR-6514-3p, hsa-miR-3121-5p, hsa-miR-130a-3p, hsa-miR-15a-3p, hsa-miR-4726-5p, hsa-miR-656-3p,
hsa-miR-4667-3p, hsa-miR-645, hsa-miR-570-3p, hsa-miR-621, hsa-miR-373-5p, hsa-miR-149-5p, hsa-miR-4690-3p, hsa-miR-548as-5p, hsa-miR-26b-3p, hsa-miR-5703, hsa-miR-3153, hsa-miR-4258, hsa-miR-513a-5p, hsa-miR-4789-5p, hsa-miR-6857-5p, hsa-miR-6838-3p, hsa-miR-138-5p, hsa-miR-4284, hsa-miR-4708-5p, hsa-miR-524-3p, hsa-miR-4786-5p, hsa-miR-6514-5p, hsa-miR-525-5p, hsa-miR-191-3p, hsa-miR-4666a-3p,
hsa-miR-4668-3p, hsa-miR-8054, hsa-miR-3064-3p, hsa-miR-4684-5p, hsa-miR-664b-3p, hsa-miR-4633-3p, hsa-miR-550a-5p, hsa-miR-877-5p, hsa-miR-2054, hsa-miR-3907, hsa-miR-4481, hsa-miR-18b-5p, hsa-miR-490-3p, hsa-miR-93-5p, hsa-miR-6756-5p, hsa-miR-4733-3p, hsa-miR-6884-3p, hsa-miR-6853-5p, hsa-miR-494-5p, hsa-miR-5047, hsa-miR-6877-5p, hsa-miR-4463, hsa-miR-5694, hsa-miR-4533, hsa-miR-4279,
hsa-miR-4276, hsa-miR-6826-3p, hsa-miR-1185-5p, hsa-miR-4291, hsa-miR-371a-3p, hsa-miR-30b-3p, hsa-miR-340-5p, hsa-miR-185-3p, hsa-miR-3664-3p, hsa-miR-6768-3p, hsa-miR-6829-3p, hsa-miR-6866-3p, hsa-miR-520d-3p, hsa-miR-301a-3p, hsa-miR-1247-3p, hsa-miR-3137, hsa-miR-4467, hsa-miR-1184, hsa-miR-655-5p, hsa-miR-297, hsa-miR-1262, hsa-miR-764, hsa-miR-339-5p, hsa-let-7a-3p, hsa-miR-4288,
hsa-miR-597-3p, hsa-miR-3156-5p, hsa-miR-6083, hsa-miR-10a-3p, hsa-miR-214-5p, hsa-miR-149-3p, hsa-miR-4791, hsa-miR-4508, hsa-miR-4744, hsa-miR-1290, hsa-miR-6852-3p, hsa-miR-6132, hsa-miR-3176, hsa-miR-660-3p, hsa-miR-6126, hsa-miR-1178-3p, hsa-miR-182-3p, hsa-miR-5089-3p, hsa-miR-6736-5p, hsa-miR-6742-3p, hsa-miR-6854-5p, hsa-miR-548ad-5p, hsa-miR-6817-5p, hsa-miR-619-3p, hsa-miR-6811-3p,
hsa-miR-497-5p, hsa-miR-133b, hsa-miR-199a-5p, hsa-miR-3938, hsa-miR-520c-5p, hsa-miR-562, hsa-miR-4287, hsa-miR-619-5p, hsa-miR-320b, hsa-miR-942-5p, hsa-let-7g-3p, hsa-miR-27a-3p, hsa-miR-6799-5p, hsa-miR-4446-5p, hsa-miR-4760-5p, hsa-miR-591, hsa-miR-6499-3p, hsa-miR-891a-3p, hsa-miR-98-3p, hsa-miR-1913, hsa-miR-383-3p, hsa-miR-4736, hsa-miR-6817-3p, hsa-miR-137-3p, hsa-miR-4710,
hsa-miR-4800-5p, hsa-miR-145-5p, hsa-miR-4786-3p, hsa-miR-139-5p, hsa-miR-7111-5p, hsa-miR-181d-5p, hsa-miR-5682, hsa-miR-4530, hsa-miR-32-3p, hsa-miR-548ai, hsa-miR-664a-5p, hsa-miR-199a-3p, hsa-let-7c-5p, hsa-miR-3657, hsa-miR-125a-3p, hsa-miR-4726-3p, hsa-miR-1255a, hsa-miR-766-3p, hsa-miR-6833-3p, hsa-miR-4280, hsa-miR-9-5p, hsa-miR-3185, hsa-miR-147b-3p, hsa-miR-1266-3p, hsa-miR-5194,
hsa-miR-4675, hsa-let-7i-3p, hsa-miR-383-5p, hsa-miR-450a-2-3p, hsa-miR-520c-3p, hsa-miR-513c-3p, hsa-miR-3148, hsa-miR-1273h-5p, hsa-miR-623, hsa-miR-548g-5p, hsa-miR-6777-5p, hsa-miR-5189-3p, hsa-miR-6507-5p, hsa-miR-6860, hsa-miR-4487, hsa-miR-197-3p, hsa-miR-580-3p, hsa-miR-10b-5p, hsa-miR-203a-3p, hsa-miR-1256, hsa-miR-224-5p, hsa-miR-548bb-5p, hsa-miR-19a-3p, hsa-miR-7847-3p, hsa-miR-500a-3p,
hsa-miR-124-3p, hsa-miR-3618, hsa-miR-3685, hsa-miR-1296-3p, hsa-miR-153-5p, hsa-miR-130b-3p, hsa-miR-542-5p, hsa-miR-4293, hsa-miR-548ar-5p, hsa-miR-425-5p, hsa-miR-4526, hsa-miR-146b-5p, hsa-miR-6887-3p, hsa-miR-3529-3p, hsa-miR-200a-3p, hsa-miR-3194-3p, hsa-miR-4265, hsa-miR-4653-5p, hsa-miR-548i, hsa-miR-3941, hsa-let-7d-5p, hsa-miR-6501-5p, hsa-miR-770-5p, hsa-miR-499a-3p, hsa-miR-506-3p,
hsa-miR-4699-3p, hsa-miR-155-3p, hsa-miR-181a-2-3p, hsa-miR-450b-5p, hsa-miR-3161, hsa-miR-4762-5p, hsa-miR-6864-5p, hsa-miR-1244, hsa-miR-4635, hsa-miR-412-3p, hsa-miR-603, hsa-miR-548b-5p, hsa-miR-4715-3p, hsa-let-7f-1-3p, hsa-miR-1233-3p, hsa-miR-4706, hsa-miR-548l, hsa-miR-376a-5p, hsa-miR-9500, hsa-miR-3133, hsa-miR-329-5p, hsa-miR-500b-3p, hsa-miR-362-5p, hsa-miR-548ay-3p, hsa-miR-526a-5p,
hsa-miR-7844-5p, hsa-miR-338-3p, hsa-miR-4676-3p, hsa-miR-6739-3p, hsa-miR-6734-5p, hsa-miR-6747-3p, hsa-miR-4671-5p, hsa-miR-487a-3p, hsa-miR-4671-3p, hsa-miR-940, hsa-miR-129-1-3p, hsa-miR-5693, hsa-miR-4472, hsa-miR-590-3p, hsa-miR-3929, hsa-miR-6832-5p, hsa-miR-5590-5p, hsa-miR-4330, hsa-miR-6831-3p, hsa-miR-2277-5p, hsa-miR-3942-5p, hsa-miR-1234-3p, hsa-miR-1292-5p, hsa-miR-4750-3p, hsa-miR-8485,
hsa-miR-5006-5p, hsa-miR-433-3p, hsa-miR-6128, hsa-miR-6842-5p, hsa-miR-206, hsa-miR-6868-3p, hsa-miR-7162-3p, hsa-miR-548ap-3p, hsa-miR-5008-5p, hsa-miR-4777-5p, hsa-miR-6872-3p, hsa-miR-1827, hsa-miR-6787-5p, hsa-miR-8084, hsa-miR-6807-5p, hsa-miR-345-3p, hsa-miR-6500-3p, hsa-miR-6750-5p, hsa-miR-762, hsa-miR-6836-5p, hsa-miR-1295a, hsa-miR-548k, hsa-miR-378a-5p, hsa-miR-744-5p, hsa-miR-323b-5p,
hsa-miR-3126-5p, hsa-miR-148b-3p, hsa-miR-23b-3p, hsa-miR-4735-5p, hsa-miR-1276, hsa-miR-8068, hsa-miR-8073, hsa-miR-6828-3p, hsa-miR-1291, hsa-miR-451b, hsa-miR-4271, hsa-miR-4707-5p, hsa-miR-7855-5p, hsa-miR-2116-3p, hsa-miR-4464, hsa-miR-608, hsa-miR-30c-1-3p, hsa-miR-217-5p, hsa-miR-410-5p, hsa-miR-4474-3p, hsa-miR-5186, hsa-miR-4643, hsa-miR-6774-5p, hsa-miR-203b-5p, hsa-miR-6728-5p,
hsa-miR-4266, hsa-miR-96-5p, hsa-miR-3960, hsa-miR-4801, hsa-miR-548ak, hsa-miR-7109-3p, hsa-miR-5195-5p, hsa-miR-610, hsa-miR-6737-5p, hsa-miR-134-3p, hsa-miR-589-3p, hsa-miR-7110-5p, hsa-miR-1-3p, hsa-miR-195-3p, hsa-miR-4458, hsa-miR-4789-3p, hsa-miR-939-5p, hsa-miR-3615, hsa-miR-1306-5p, hsa-miR-3192-3p, hsa-miR-3674, hsa-miR-4716-3p, hsa-miR-1237-5p, hsa-miR-181b-5p, hsa-miR-5695,
hsa-miR-4804-3p, hsa-miR-1226-5p, hsa-miR-216a-3p, hsa-miR-1253, hsa-miR-1193, hsa-miR-4713-5p, hsa-miR-106b-3p, hsa-miR-3671, hsa-miR-4422, hsa-miR-4289, hsa-miR-548aj-3p, hsa-miR-147a, hsa-miR-134-5p, hsa-miR-6133, hsa-miR-6760-3p, hsa-miR-4490, hsa-miR-5586-3p, hsa-miR-4500, hsa-miR-27b-3p, hsa-miR-6790-3p, hsa-miR-561-3p, hsa-miR-561-5p, hsa-miR-302d-5p, hsa-miR-4796-3p, hsa-miR-6873-3p,
hsa-miR-99a-5p, hsa-miR-5581-3p, hsa-miR-6715a-3p, hsa-miR-4703-5p, hsa-miR-211-3p, hsa-miR-4661-3p, hsa-miR-4717-5p, hsa-miR-629-5p, hsa-miR-5787, hsa-miR-382-3p, hsa-miR-4749-3p, hsa-miR-518d-3p, hsa-miR-6876-3p, hsa-miR-126-3p, hsa-miR-202-3p, hsa-miR-6781-5p, hsa-miR-5010-3p, hsa-miR-651-3p, hsa-miR-512-3p, hsa-miR-6814-3p, hsa-miR-122-5p, hsa-miR-6741-5p, hsa-miR-19b-3p, hsa-miR-548aw, hsa-miR-6789-3p,
hsa-miR-6801-5p, hsa-miR-324-5p, hsa-miR-935, hsa-miR-4260, hsa-miR-1271-3p, hsa-miR-892c-3p, hsa-miR-339-3p, hsa-miR-541-5p, hsa-miR-6792-3p, hsa-miR-3157-5p, hsa-miR-6864-3p, hsa-miR-627-3p, hsa-miR-5187-5p, hsa-miR-3937, hsa-miR-7150, hsa-miR-4477a, hsa-miR-548aq-5p, hsa-miR-367-3p, hsa-miR-6809-3p, hsa-miR-214-3p, hsa-miR-569, hsa-miR-4716-5p, hsa-miR-361-5p, hsa-miR-3170, hsa-miR-451a,
hsa-miR-6794-5p, hsa-miR-6815-5p, hsa-miR-654-5p, hsa-miR-8057, hsa-miR-373-3p, hsa-miR-3139, hsa-miR-4685-3p, hsa-miR-3145-5p, hsa-miR-5193, hsa-miR-18a-3p, hsa-miR-3146, hsa-miR-7153-3p, hsa-miR-4680-5p
